ZNF287 (zinc finger protein 287)
Homo sapiens, ChEA3 tissue library, hematopoietic

Content: genes co-expressed with the factor in samples of this tissue

Co-expressed genes (300):
RNF2P1 ZBTB26 NF1P5 HCG4 RAB6D STPG2 RP11-175E9.2 RSL24D1P9 DDX11L10 DDX11L1 KIF25 RP1-261D10.1 RP11-384L8.2 RNF25 TRBV20-1 NF1P3 TRGV5 COL11A2P1 RP11-252I14.1 RP11-212D3.2 RHOF LONRF2 OR2W6P FAM8A6P RPS3AP1
MSS51 FAM217B RP11-324J13.1 RP11-510I6.3 TXNP6 CTD-2560C21.1 EIF1P7 CTA-313A17.2 MSRB2 RPL23AP23 RNF2 RP11-553E24.1 ACVR2B FBXW4 DDX11L9 RP11-798G7.4 AGTPBP1 ZNF366 MICU1 JMJD6 AC079741.2 ZNF566 ZNF836 RP11-995C19.2 NDUFA5P12
PCID2 FDX1P1 RP11-950K24.2 MMEL1 TNFSF9 METTL9 RP11-1415C14.4 CPPED1 IPO13 CCDC175 RPS11P1 GYG1 AC005019.2 CH17-39B16.5 RP11-883G10.1 RP11-89K11.1 RPL23 CTC-451P13.1 RP11-123J14.1 PFDN5 CDY4P OVOL1 FAM133A RPS26P3 SUMO1P3
ZNF681 STIM1 TRAV10 AC010240.3 DBF4P1 ANKRD7 RP11-586D5.3 SV2A SNUPN RPLP2P1 EEF2KMT SLC19A1 TCEA3 C2CD5 FAM231D DYNLT3P2 HNRNPA1P74 ZSCAN30 RPL17-C18orf32 DLG5 RP11-438N5.2 P2RY10 MCF2L2 KCNA2 ELOA3DP
NAA50 HIC2 SLC7A7 DDX11L2 RP11-678D18.1 TUFT1 DNAJB5 RP11-1036F1.1 UGT1A7 FLT3LG INTS2 KRTAP21-4P AC010878.3 RAB29 RHOXF1 PRXL2B YIPF5 BEX5 NXT1 PIGUP1 AL022237.3 IL36RN MCRS1 SLC67A1-AS TSPAN4
ZNF736P9Y TRAPPC2L TMEM147 RP11-567O18.1 MFHAS1 RP3-522P13.1 SNRNP27 SUPT20HL1 SIGLEC22P ODAD1 RPS26P31 RP11-46I8.1 RHOG AKR1B10P2 HSP90AB4P RP5-967N21.7 RP11-697H10.1 FIGN RPS26P28 PPP6C GLO1 FAM120A2P APOA1 KDM6A NMUR2
XCR1 SCAND1 USP35 ZBTB21 OR6C5P IGHEP2 SLC39A10 HNRNPA3P5 RP11-346J10.2 TBX19 ACTG1P4 TRADD RP11-98J23.2 RNF168 EPM2A RP3-337H4.6 RP5-1057J7.1 TPM3P2 ATP6V1G1P3 KLHL8 MMAA NACC2 ZNF750 RPS7P12 CYP2S1
RP11-777J24.1 DUXAP9 RBM11 RP11-70F11.2 BTLA CPAP GAPDHP64 AC008280.1 RAB26 RPL24P2 SH3BP4 SLC25A35 C1orf141 ARX GAPDHP31 RSL24D1 BZW1P2 ANKRD44 RPL21P135 NBPF17P RP11-676M6.1 SEPTIN14P12 FLG2 WWP1 TMEM18
FMO3 TRBJ2-5 C1GALT1P3 TCEAL9 SDHAF2 REEP4 UPP1 AP000304.12 PPM1B RSL24D1P11 BIN1 DDX11L16 DPM1 RP11-404E12.1 RPL13AP7 TMEM204 PPP2R5B CLYBL SIGIRR RELA PCDH12 GTF3AP1 ATF6 CNOT6L PRPF4
RP11-426L16.10 RP11-69M1.4 BATF3 LSM1 SHPK RPL12P4 CCDC28A CKLF SMO RCN1 AC097713.5 ZNF500 PHF11 HNRNPA3P14 RIPK3 RP11-613H2.2 TTC3 RP11-761N21.2 RTN3P1 RPL24P4 OSTM1 ZNF876P SMIM19 RP11-341D18.2 ZNF843
SLC2A3P4 FAM216A JOSD1 RP11-255M6.1 RP11-166B2.1 LA16C-360H6.2 RP1-102E24.1 VWA7 NOG COX7B RAB11AP1 SPMIP11 ZDHHC20P4 RPS24P6 PLA2G4E SELENOM PLEKHM1 VMA21 RP11-134E15.2 RNF7P1 TMEM87A TMEM156 F2RL2 AC022210.2 RPS11P7
RP11-731J8.1 NBPF20 ACTBP2 SUSD6 ZNG1B ATP6AP1 HLA-DOB DDB2 CCDC184 AC079250.1 SPIN2B CH17-264B6.3 CHEK2P3 TMEM69 RP11-444E17.6 KMT5B AMY1A ZNF618 AMY1B ZBED5 PPT1 NDUFA5P11 C5 RPL17P44 RPS18P6
